# phosphatase binding (GO:0019902)

Organism: Danio rerio
Source: FishEnrichr library GO Molecular Function 2018
Set type: genes annotated to a Gene Ontology molecular function

Genes (21):
anapc4 cdkn1ba cdkn1bb cdkn1ca cdkn1cb ctnnb1 ctnnb2 dlg1a dlg1b jupa jupb LOC101885790 ppp1r12a ppp1r12c ppp1r3cb saxo4 sh2d4a shoc2 zgc:100829 zgc:92242 zmp:0000001167
